Relations of Homo sapiens SCARA5 in MSigDB transcription factor motif sets, through Pathway Commons

SCARA5 has its expression controlled by TCF3.